Organism: Homo sapiens
Source: ChEA3 tissue library, lymphatic
Content: genes co-expressed with the factor in samples of this tissue

Co-expressed genes (300):
LSM5, RP9, RP11-452N17.1, RPS23P6, UBE2D2, DNAJC2, UBE2A, BTF3, LSM7, SEM1, RAD9A, CD40, VPREB3, POLR2J, ATP5MG, RBIS, RTRAF, UQCC2, SNRPF, EAF2, RPLP1, UPF3B, TMEM243, NUP42, LSM2,
C8orf89, CFAP68, RPS18, NDUFA2, SNRPD1, PPIL3, YBEY, RPS28, BLOC1S1, SS18L2, CENATAC, RBX1, RPL27A, RPL36AL, SNU13, ANAPC16, CTD-2186M15.1, RPL10, RP11-864N7.2, FAU, SMIM20, RPL35, BFSP2, RP11-54D18.2, ZNF581,
COA8, RP11-87C12.2, PTRHD1, LIMD2, IFT20, HLA-DMA, ARPC3, ATP5MJ, ACTG1P17, H3-5, RP3-417G15.1, RP4-570O12.2, RPS23P7, RPS4XP20, RP11-543E8.2, RPSAP28, TBCA, AC092569.2, RPS8P6, SERF2, CDV3P1, ACTBL2, HNRNPKP3, RP11-343B5.1, EXOSC8,
CMB9-22P13.1, RP3-406A7.3, PFDN6, RPL10P1, RP11-666O2.5, RP11-229A12.2, RP11-389O22.4, RP3-510O8.3, PIN4P1, RP11-451M19.2, RP1-146I3.1, RPLP1P11, RPS27A, RP3-476K8.4, COX5BP1, IQCB1, H2AC25, RP11-329A14.2, ATP6V1C2, HSP90AB6P, ENY2, AK6, PABPC3, RP11-430C1.2, CERS5,
LSM10, UBL5, RP11-43P5.1, RP5-836E8.1, RPS15AP25, UBE2D3P1, HMGB3P11, RPS23, FKBP3, UBE2B, RPL36, MBD4, CACNG2, RP4-803A2.1, AC016712.2, LYSMD2, RPS14, RP11-490K7.1, HMGB3P31, BLOC1S4, AC114755.4, SEPTIN7P7, NAA10, RPL17P1, FSCN3,
AF131215.1, RP11-344H11.5, GS1-393G12.13, SRP19, WBP11P1, RGS13, SCNM1, RPA3, RPL5P8, MTCP1, RP11-829H16.2, ERH, CTC-661I16.2, DDTL, RPL21P42, C2orf80, RP11-179H18.5, HNRNPA1P46, RP11-758G22.1, RP3-393E18.1, TOMM6, PDCD5, NPM1P43, NUDT1, HDIP1,
RP11-166J22.1, ZNF90, LYRM4, NPM1P8, RP11-478H16.1, MRPL23, TNFRSF17, RP1-182O16.1, RP11-92C4.4, GTF3A, SEPTIN7P8, BORCS8-MEF2B, ATP5MC2, VPS29, CTD-2290C23.2, FRG2, RP11-697N18.1, CTC-260F20.3, HMGN2P40, RPL39L, HLA-DOB, CTC-559E9.2, TIMM8A, RP11-359H3.1, RPL17P22,
RP11-123M21.2, HYPK, MED7, RPL15, KB-1205A7.1, RP11-481K9.4, SNRPGP8, PTMAP2, AC093142.2, RP11-613M5.2, DUT, UBXN11, CTC-431G16.3, RPL36A, PTCD1, EIF3H, RP11-444B24.2, LSM8, RPS17P2, H2AJ, CHCHD3P1, CTC-458A3.1, ATAD3C, RP11-471G13.2, AC008592.3,
RP3-455J7.3, RP11-672L10.5, RP11-691N7.6, KRTAP4-11, NUCKS1P1, SEC61B, HIGD2A, AC104076.2, GTF2A2, RP4-654C18.1, RPL31P59, BAX, RP11-52I18.1, CTD-2550O8.5, RPL31P35, PFDN4, SNRPE, MRPS33, RP11-1099M24.7, TRIM60, RPSAP25, CTD-2061E19.1, FCF1P6, COX17, NACA4P,
SFT2D1, ARL6IP1P1, RP11-163E9.1, RPS8P3, RP11-347C18.1, RPS19P1, NCF1C, DYNLL1P3, CTD-2045M21.1, MYL6P2, BTF3P7, ZNG1B, ZRSR2, RPL21P13, SNRPG, FRG1GP, LAMTOR5, POLD4, SMDT1, MCTS1, TMEM134, RP11-307I14.2, MICOS10-NBL1, RPP21, RP11-208P4.1,
RPL34, RP11-215P8.1, RP11-388B24.4, RPL21P116, RPL21P75, RP11-164H5.1, C8orf44, KRTAP7-1, RPL11, HMGB1P12, DEGS2, RP11-1029M24.1, DNAJC19, EIF3F, RPL31P11, RP11-77P16.1, BNIP3P37, AP000619.6, COMMD6, RPL24P4, NLRP4, TMEM160, RPL10L, RPL21P107, RP3-406A7.1,
PFDN2, RP11-265D20.1, RPL4P4, RP11-820K3.2, RPS4XP21, NUCLEOLINP2, RP11-570G20.1, RP11-512F24.1, EIF5P1, RPL12, KGD4, CHEK2, TSLIG1, AC104651.2, PIF1, EIF3EP1, RPS7, MRPL52, CYCSP52, RPS19, NSUN5P2, SUMO2, RP11-77I22.4, ATP5IF1, RPL26P37

Transcription factor: ZNF706 (zinc finger protein 706)
